Transcription factor: HIF1A (hypoxia inducible factor 1 subunit alpha)
Species: Homo sapiens
Database: ChEA3 tissue library, retina
Content: genes co-expressed with the factor in samples of this tissue

Co-expressed genes (300):
DCBLD2, ARL4C, AP4E1, PDLIM1P4, UGCG, DNAJC13, EDEM1, SSH1, NR2F2, EEA1, RP11-564P9.1, RAB27B, ASAP2, AC234582.1, FRMD4A, ANKRD13A, MYH9, FHIP2A, PTPN11, AC093724.2, ELK3, MARCHF4, TGFB2, ENC1, ITGB1,
FRMD6, ETV1, INSYN2B, SH3RF2, GNPTAB, ADAM12, TMOD3, PHLDB2, NDST1, PDPK2P, IPO8, TUFT1, LUZP1, EXT1, SMAD7, RAB10, TEAD1, BAX, LOX, ADAMTS12, MSANTD3, RPL18AP7, PKD2, CPOX, BCL10,
CATSPER1, FOXS1, PLK2, CORO1C, CDC42EP3, STX2, RP11-100G15.7, RP11-564C24.1, CAPN2, ZMAT3, KRT86, PABPC1, ZFP36L1, PDP1, OSBPL3, TMEM217, NAV2, GLIPR1, APBB2, TMX3, TGOLN2, SELPLG, PRKCI, WASHC4, MAP7D3,
GATA6, AOX1, ATP8B1, PXN, IKBIP, PAWR, TMEM263, KRT80, CEACAMP11, LRP1, WDR36, TM4SF1, CGB8, SPRED1, PSMD4P1, ANKIB1, BMAL2, PAPSS2, SH2B3, AC108463.2, LOXL2, BP-21264C1.1, PHLDA1, FAM86DP, PCDHGC5,
PALM2AKAP2, ARF6, RP11-373E16.1, HS3ST3A1, SLC25A24, CCDC9B, AC093616.4, ITGA4, PAK2, STEAP3, S100A10, GALNT7, CBFB, RP11-241F15.1, SYNJ2, TMEM87B, CDH10, CCBE1, RRAS2, PPP1R13L, CUL4B, RCOR1, RARB, TMEM233, NMT2,
MYOF, GPRC5A, ALCAM, IFNWP19, TCP11L1, DNMBP, ATP8B2, UACA, SPDL1, CCDC80, XKR3, RP11-589M4.4, IL12A, CLCF1, VIM, ACTR2, KRT87P, ZBED6, GNG12, PARP4, SGPL1, FAS, TRAM2, NKX3-2, ADAM10,
ELL2, MTMR11, PRSS23, LINC03124, DOCK5, F3, ATP2B4, DRAM1, PADI1, RAB22A, SLC20A1, SH2D4A, HEXIM1, NR2F1, IGKV1OR-2, IFNE, AXL, SH3BP4, TRIM32, THRAP3, DLG1, STYX, DCBLD1, EPHA2, FHL3,
MT2A, ACTN4, DLG5, FAP, DYSF, TGFBRAP1, RP11-192M23.1, UBE2FP1, LPCAT2, REST, OPN3, LRRFIP2, TEP1, NAP1L4P1, SLC22A4, SERTAD4, RPL24P8, GPR39, ANKRD1, FOLR3, HPCAL1, TPM4, ITGA3, RGS20, HTATSF1P2,
FOXM1, REXO2, FAM114A1, SMURF2, NAV1, RPL13AP20, DYNC1H1, PLPP4, CPA3, HSF2BP, MOB1A, ZNF603P, MME, TICAM2, CYP2F2P, AC004231.7, S100A3, ACTB, MAP4K5, UBE2Q2P16, SIPA1L3, CNN3, CCN1, TRIM6, ERCC6,
CGB2, UHMK1, AHNAK2, TRIM14, AC009238.8, CTTN, INHBA, RP11-190A12.7, CIMAP1D, NF2, TFDP1, RP11-529A4.4, SCN9A, RP13-128O4.3, BMP1, ASAP1, BMP2K, PLOD2, MLXIP, CRIM1, RHOJ, PDCD6IP, SH2D1B, UGDH, KRTAP2-3,
PPAN-P2RY11, MEX3D, DLC1, RPL23AP64, CALHM2, TPM1, TCF3, PCNPP3, LRP12, PRR5L, LARP4B, NCEH1, CTB-60B18.6, SERINC2, ANO10, ATP13A3, RUNX2, THBS1, OGFRL1, NRP1, AMTN, AP1M2, SLITRK4, RP11-298A10.1, ZDHHC20,
CTB-60B18.23, AMIGO2, OR10Y1P, PTPRE, KCTD9, VPS26A, TAX1BP3, ASCC3, TRIO, FUBP3, CPA4, ABHD5, IFITM4P, CDKN1A, HTR7P1, AC013264.1, CYTH3, MAPK1IP1L, SYNC, NRGN, PKDREJ, CDK6, ACKR3, FNDC3B, UBASH3B
